D-xylulokinase activity
Canis lupus familiaris, Gene Ontology annotations

Catalysis of the reaction: D-xylulose + ATP = D-xylulose 5-phosphate + ADP + H+.

Identifier: GO:0004856
Parent terms: is a phosphotransferase activity, alcohol group as acceptor; is a carbohydrate kinase activity
Aspect: molecular function
Evidence codes: IBA biological aspect of ancestor; IEA electronic annotation

Genes annotated directly (1):
- XYLB (xylulokinase): enables, IEA; IBA
